# tRNA-type intron splice site recognition and cleavage

Organism: Bos taurus
Source: Gene Ontology annotations
Aspect: biological process
Evidence codes: IEA electronic annotation

RNA processing that begins when the tertiary structure of a tRNA type intron is recognized, and ends when the endonucleolytic cleavage of the RNA at both the 5' and 3' splice sites occurs.

Genes annotated directly (2):
- CLP1 (cleavage factor polyribonucleotide kinase subunit 1): involved in, IEA
- TSEN34 (tRNA splicing endonuclease subunit 34): involved in, IEA

Identifier: GO:0000379
Parent terms: is a RNA processing; part of tRNA splicing, via endonucleolytic cleavage and ligation
